Organism: Danio rerio
Source: Gene Ontology annotations
Aspect: cellular component
Evidence codes: IEA electronic annotation

Genes annotated directly (1):
- spata6 (spermatogenesis associated 6): located in, IEA

GO term: sperm head-tail coupling apparatus
A centrosome-based structure consisting of two cylindrical microtubule-based centrioles and associated components which anchors the flagellum to the sperm head.
Identifier: GO:0120212
Synonyms: head-tail coupling apparatus
Parent terms: is a cellular anatomical structure
